# Notch binding

Organism: Canis lupus familiaris
Source: Gene Ontology annotations
Aspect: molecular function
Evidence codes: IBA biological aspect of ancestor; IEA electronic annotation

Binding to a Notch (N) protein, a surface receptor.

Genes annotated directly (3):
- JAG1 (jagged canonical Notch ligand 1): enables, IEA; IBA
- SNED1 (sushi, nidogen and EGF like domains 1): enables, IBA
- ATRNL1 (attractin like 1): enables, IBA

Genes annotated directly: enables, IEA (9):
- AAK1 (AP2 associated kinase 1)
- DNER (delta/notch like EGF repeat containing)
- DTX1 (deltex E3 ubiquitin ligase 1)
- HIF1AN (hypoxia inducible factor 1 subunit alpha inhibitor)
- JAG2 (jagged canonical Notch ligand 2)
- KCTD10 (potassium channel tetramerization domain containing 10)
- MEGF10 (multiple EGF like domains 10)
- NCOR2 (nuclear receptor corepressor 2)
- NOTCH1 (notch receptor 1)

Genes annotated directly: enables, IBA; IEA (4):
DLL1, DLL4, GALNT11, TCIM

Identifier: GO:0005112
Synonyms: N binding; Notch receptor binding
Parent terms: is a signaling receptor binding
